# Angiopoietin Like Protein 8 Regulatory Pathway

Organism: Homo sapiens
Source: miEAA, miRPathDB WikiPathways mature

microRNAs (95):
- hsa-miR-424-5p
- hsa-miR-5590-3p
- hsa-miR-450a-2-3p
- hsa-miR-6853-5p
- hsa-miR-384
- hsa-miR-127-3p
- hsa-miR-4643
- hsa-miR-4638-3p
- hsa-miR-4733-5p
- hsa-miR-138-5p
- hsa-miR-4675
- hsa-miR-5687
- hsa-miR-1268a
- hsa-miR-128-3p
- hsa-miR-196b-3p
- hsa-miR-15a-5p
- hsa-miR-188-5p
- hsa-miR-3927-5p
- hsa-miR-141-3p
- hsa-miR-29b-3p
- hsa-miR-214-3p
- hsa-let-7f-2-3p
- hsa-miR-133b
- hsa-miR-19a-3p
- hsa-miR-203a-3p
- hsa-miR-2861
- hsa-miR-101-3p
- hsa-miR-28-5p
- hsa-miR-182-5p
- hsa-miR-5000-5p
- hsa-miR-29a-3p
- hsa-miR-423-3p
- hsa-miR-744-5p
- hsa-miR-218-5p
- hsa-miR-1185-2-3p
- hsa-miR-487a-3p
- hsa-miR-5571-3p
- hsa-miR-199a-5p
- hsa-miR-4724-3p
- hsa-miR-6764-3p
- hsa-miR-196b-5p
- hsa-miR-200c-3p
- hsa-miR-148a-3p
- hsa-miR-497-5p
- hsa-miR-4741
- hsa-miR-15b-5p
- hsa-miR-6838-5p
- hsa-miR-370-3p
- hsa-miR-4745-3p
- hsa-miR-1538
- hsa-miR-494-3p
- hsa-miR-27a-3p
- hsa-miR-148b-3p
- hsa-miR-3134
- hsa-miR-126-3p
- hsa-miR-4743-5p
- hsa-miR-330-3p
- hsa-miR-193a-3p
- hsa-miR-125b-5p
- hsa-miR-152-3p
- hsa-miR-223-3p
- hsa-miR-26a-5p
- hsa-miR-155-5p
- hsa-miR-422a
- hsa-miR-33b-5p
- hsa-miR-585-3p
- hsa-miR-892b
- hsa-miR-125a-5p
- hsa-miR-451a
- hsa-miR-17-5p
- hsa-miR-6738-3p
- hsa-miR-625-3p
- hsa-miR-3177-5p
- hsa-miR-452-5p
- hsa-miR-365a-3p
- hsa-miR-5696
- hsa-miR-7975
- hsa-miR-21-5p
- hsa-miR-544a
- hsa-miR-708-5p
- hsa-miR-3191-5p
- hsa-miR-5094
- hsa-miR-142-5p
- hsa-miR-195-5p
- hsa-miR-3064-3p
- hsa-miR-132-3p
- hsa-miR-143-3p
- hsa-miR-1247-5p
- hsa-miR-9-3p
- hsa-miR-3690
- hsa-miR-93-5p
- hsa-miR-1185-1-3p
- hsa-miR-668-3p
- hsa-miR-6824-3p
- hsa-miR-145-5p
